Organism: Homo sapiens
Source: Harmonizome dataset PFOCR Pathway Figure Associations 2024
Set type: pathway
Association: protein-pathway associations extracted from figures in published literature
Measurement: association by literature curation

Genes (31):
- RBM14 (RNA binding motif protein 14)
- MMP8 (matrix metallopeptidase 8)
- SERPINB2 (serpin family B member 2)
- DMC1 (DNA meiotic recombinase 1)
- NCAM2 (neural cell adhesion molecule 2)
- HTT (huntingtin)
- AHRR (aryl hydrocarbon receptor repressor)
- KLB (klotho beta)
- NFKB1 (nuclear factor kappa B subunit 1)
- ABCE1 (ATP binding cassette subfamily E member 1)
- AKT2 (AKT serine/threonine kinase 2)
- SOX6 (SRY-box transcription factor 6)
- CXCL2 (C-X-C motif chemokine ligand 2)
- ACSS1 (acyl-CoA synthetase short chain family member 1)
- SYCP1 (synaptonemal complex protein 1)
- NRXN1 (neurexin 1)
- SP1 (Sp1 transcription factor)
- SLA (Src like adaptor)
- CDH10 (cadherin 10)
- AMOT (angiomotin)
- XIAP (X-linked inhibitor of apoptosis)
- OSCAR (osteoclast associated Ig-like receptor)
- SRF (serum response factor)
- ASB2 (ankyrin repeat and SOCS box containing 2)
- RBP1 (retinol binding protein 1)
- IKBKG (inhibitor of nuclear factor kappa B kinase regulatory subunit gamma)
- MAPKAPK2 (MAPK activated protein kinase 2)
- TWSG1 (twisted gastrulation BMP signaling modulator 1)
- PPBP (pro-platelet basic protein)
- PER2 (period circadian regulator 2)
- APC (APC regulator of Wnt signaling pathway)

Set: PMC3091753__F3
Representative genes that responded to [BF/S+L/Ep] treatment (Pathway Figure Optical Character Recognition, )
Study: PMC3091753
Link: https://pfocr.wikipathways.org/figures/PMC3091753__F3.html
